SNIP1 (Smad nuclear interacting protein 1)
Homo sapiens, RegNetwork

Targets (29):
- CCND1 (cyclin D1)
- CREBBP (CREB binding lysine acetyltransferase)
- DVL2 (dishevelled segment polarity protein 2)
- EIF3C (eukaryotic translation initiation factor 3 subunit C)
- EP300 (EP300 lysine acetyltransferase)
- FAF1 (Fas associated factor 1)
- GMEB1 (glucocorticoid modulatory element binding protein 1)
- HIPK1 (homeodomain interacting protein kinase 1)
- HIPK3 (homeodomain interacting protein kinase 3)
- MAX (MYC associated transcriptional regulator X)
- MYC (MYC proto-oncogene, bHLH transcription factor)
- PIAS1 (protein inhibitor of activated STAT 1)
- PIAS2 (protein inhibitor of activated STAT 2)
- PIAS4 (protein inhibitor of activated STAT 4)
- RELA (RELA proto-oncogene, NF-kB subunit)
- SETDB1 (SET domain bifurcated histone lysine methyltransferase 1)
- SF3B1 (splicing factor 3b subunit 1)
- SMAD1 (SMAD family member 1)
- SMAD2 (SMAD family member 2)
- SMAD4 (SMAD family member 4)
- SON (SON DNA and RNA binding protein)
- SP100 (SP100 nuclear body protein)
- TDG (thymine DNA glycosylase)
- TOPORS (TOP1 binding arginine/serine rich protein, E3 ubiquitin ligase)
- UBE2I (ubiquitin conjugating enzyme E2 I)
- ZCCHC7 (zinc finger CCHC-type containing 7)
- ZMYM2 (zinc finger MYM-type containing 2)
- ZMYM5 (zinc finger MYM-type containing 5)
- ZNF451 (zinc finger protein 451)
